# Sarcoma kaposi

Organism: Homo sapiens
Source: miEAA, MNDR precursor

microRNAs (18):
hsa-mir-1180, hsa-mir-1236, hsa-mir-1247, hsa-mir-1287, hsa-mir-511, hsa-mir-545, hsa-mir-582, hsa-mir-589, hsa-mir-600, hsa-mir-611, hsa-mir-619, hsa-mir-627, hsa-mir-635, hsa-mir-641, hsa-mir-654, hsa-mir-662, hsa-mir-769, hsa-mir-935
